Organism: Mus musculus
Source: miEAA, GO Annotations indirect mature

microRNAs (4):
mmu-miR-24-3p mmu-miR-124-3p mmu-miR-9-5p mmu-miR-7b-5p

microRNA set: positive regulation of inflammatory response to wounding (GO:0106016)
